developmental and epileptic encephalopathy 111
Homo sapiens, GenCC gene-disease validity submissions

Identifier: MONDO:0957780

Genes (1):
- DEPDC5 (DEP domain containing 5, GATOR1 subcomplex subunit): strong (autosomal dominant, PanelApp Australia) PMID:32848577 PMID:36067010
